autoimmune disease of peripheral nervous system
Homo sapiens, Harmonizome dataset DISEASES Text-mining Gene-Disease Association Evidence Scores

An autoimmune disease of the nervous system that is the abnormal functioning of the immune system that causes your immune system to produce antibodies or T cells against cells and/or tissues in the peripheral nervous system. (Human Disease Ontology, DOID_0060033)

Set type: disease
Association: gene-disease associations from automated text-mining of biomedical literature
Measurement: association by text-mining

Genes (65):
- HMGA2 (high mobility group AT-hook 2)
- MAG (myelin associated glycoprotein)
- SCGB3A1 (secretoglobin family 3A member 1)
- INPP5J (inositol polyphosphate-5-phosphatase J)
- SIGLEC7 (sialic acid binding Ig like lectin 7)
- CST7 (cystatin F)
- DENND2B (DENN domain containing 2B)
- NFASC (neurofascin)
- CD79A (CD79a molecule)
- GALE (UDP-galactose-4-epimerase)
- NCF1C (neutrophil cytosolic factor 1C (pseudogene))
- ALLC (allantoicase)
- NCF1 (neutrophil cytosolic factor 1)
- HCRT (hypocretin neuropeptide precursor)
- SZRD1 (SUZ RNA binding domain containing 1)
- HLA-C (major histocompatibility complex, class I, C)
- MAD2L2 (mitotic arrest deficient 2 like 2)
- MBP (myelin basic protein)
- THEM4 (thioesterase superfamily member 4)
- MUSK (muscle associated receptor tyrosine kinase)
- C5 (complement C5)
- AMPD1 (adenosine monophosphate deaminase 1)
- NHLRC1 (NHL repeat containing E3 ubiquitin protein ligase 1)
- TNFRSF1B (TNF receptor superfamily member 1B)
- TNF (tumor necrosis factor)
- SNCB (synuclein beta)
- SELL (selectin L)
- ALB (albumin)
- KLRB1 (killer cell lectin like receptor B1)
- IAPP (islet amyloid polypeptide)
- CPN1 (carboxypeptidase N subunit 1)
- GYPC (glycophorin C (Gerbich blood group))
- NEFH (neurofilament heavy chain)
- C5AR1 (complement C5a receptor 1)
- SPTB (spectrin beta, erythrocytic)
- NGF (nerve growth factor)
- PNMA2 (PNMA family member 2)
- CTSA (cathepsin A)
- CLDN5 (claudin 5)
- SUMF2 (sulfatase modifying factor 2)
- GRIN2A (glutamate ionotropic receptor NMDA type subunit 2A)
- HLA-DQB1 (major histocompatibility complex, class II, DQ beta 1)
- EPHA2 (EPH receptor A2)
- HLA-DRB4 (major histocompatibility complex, class II, DR beta 4)
- RRM1 (ribonucleotide reductase catalytic subunit M1)
- GALC (galactosylceramidase)
- POMC (proopiomelanocortin)
- NTF3 (neurotrophin 3)
- CD86 (CD86 molecule)
- FCGR2A (Fc gamma receptor IIa)
- CCR1 (C-C motif chemokine receptor 1)
- GPC3 (glypican 3)
- CLU (clusterin)
- C4A (complement C4A (Chido/Rodgers blood group))
- CD4 (CD4 molecule)
- ABO (ABO, alpha 1-3-N-acetylgalactosaminyltransferase and alpha 1-3-galactosyltransferase)
- CD46 (CD46 molecule)
- HLA-DQB3 (major histocompatibility complex, class II, DQ beta 3)
- FASLG (Fas ligand)
- MPZ (myelin protein zero)
- PTGDS (prostaglandin D2 synthase)
- HPRT1 (hypoxanthine phosphoribosyltransferase 1)
- ARSA (arylsulfatase A)
- PMP22 (peripheral myelin protein 22)
- CBS (cystathionine beta-synthase)
